# PMC5364060-NIHMS808256-supplement-supp table1.xlsx-LG1 Pathways Down - Genes-Coagulation

Organism: Homo sapiens
Source: Enrichr library Rummagene signatures
Set type: gene sets mined from supplementary tables of open-access papers
Resource: https://rummagene.com/

Labelled down (28):
S100A13, ITIH1, CTSV, PDGFB, C3, CLU, RGN, CSRP1, CAPN2, SERPINB2, C9, MMP3, FN1, CTSL, PRSS23, WDR1, FBN1, THBS1, MMP15, CD9, SIRT2, CTSH, C1R, ANXA1, FGG,
DPP4, RABIF, C8A

Study: PMC5364060
